Gene set: LINC02186
Species: Homo sapiens
Database: Enrichr library lncHUB lncRNA Co-Expression
Set type: genes whose expression correlates most with the named gene across public RNA-seq samples
Resource: https://amp.pharm.mssm.edu/lnchub/

Genes (100):
TSGA10, GNRH1, WDR27, WDR74, ANKS3, RASA2, KIAA0825, LYG1, MRTFB, ZNF493, NIT2, DRICH1, CFAP54, TRIM13, PLEKHH2, RNF213, OR10AD1, PARP14, SLFN12L, COL6A5, ARL13A, ANKRD36B, KCNRG, CFAP70, HAPSTR1,
ZNF83, POU5F2, GPCPD1, RALGAPA1, PPP2R3A, RNF19A, CCDC57, SLF1, FAM227A, BLID, TIA1, CFAP221, MACC1, PGGHG, INTU, NFIB, DOC2A, PLCH1, NOTCH2NLA, UBN2, KCNQ3, SLFN5, DMTF1, TAS2R3, KCNMB3,
NABP1, ALPK1, WSB1, WFDC13, TAS2R4, ANKRD36C, GCNT7, ODF2L, OR4K5, GPR82, RBM12B, PJVK, TPK1, ADAM20, SPMIP1, ZSCAN23, KRABD5, SFT2D2, VMP1, EVA1C, ZDHHC21, MAK, CD226, ZNF117, TVP23C,
GDAP2, SPINT4, LUC7L, PILRB, POU3F2, ZNF267, ZNF891, ARHGEF38, KITLG, CATSPERB, SAMD12, TAS2R39, ANKRD36, RGS17, SPATA6L, AHR, NUP210L, GLS, DNAH5, SLC2A13, GSAP, LPP, ENKD1, SNX13, TAS2R30
